GO term: protein K29-linked ubiquitination
Species: Xenopus laevis
Database: Gene Ontology annotations
Description: A protein ubiquitination process in which a polymer of ubiquitin, formed by linkages between lysine residues at position 29 of the ubiquitin monomers, is added to a protein. K29-linked ubiquitination targets the substrate protein for degradation.
Identifier: GO:0035519
Synonyms: protein K29-linked polyubiquitination
Parent terms: is a protein polyubiquitination
Aspect: biological process
Evidence codes: ISS sequence or structural similarity

Genes annotated directly (2):
- rnf126.L (ring finger protein 126 L homeolog): acts upstream of or within, ISS
- rnf126.S (ring finger protein 126 S homeolog): acts upstream of or within, ISS
